Organism: Homo sapiens
Source: DSigDB
Evidence: Therapeutic Target Database

Inhibitor (5):
- CHRM1 (cholinergic receptor muscarinic 1)
- CHRM2 (cholinergic receptor muscarinic 2)
- CHRM3 (cholinergic receptor muscarinic 3)
- CHRM4 (cholinergic receptor muscarinic 4)
- CHRM5 (cholinergic receptor muscarinic 5)

Compound: XANOMELINE
